Organism: Arabidopsis thaliana
Source: Plant Cistrome DAP-seq (O'Malley et al. 2016)
Assay: DAP-seq on PCR-amplified, unmethylated leaf genomic DNA
Peaks: 8910
Target rule: peak summit from 1,000 bp upstream to 200 bp downstream of the gene start

Genes with a peak near their start (2739):
AT5G16920, AT1G74120, ABCC8, AT3G44850, DHS1, AT5G35110, AT1G07220, AT5G63150, RKL1, HCF152, AT2G13125, CXE18, IBH1, PTAC7, AT5G56369, MIR396b, AT4G14380, AT5G57860, AT2G14440, AT1G26208, AT3G17500, AT4G36988, AT1G53200, AT3G27640, AT5G09480,
NAS4, AT5G62340, AT3G41762, CBL, CAC3, AT2G15695, AT4G12500, AT1G28570, AT5G19390, CHIA, SVP, ARAC5, CNBT1, AT3G51230, AT1G75600, PDF1A, AT2G44410, RIN4, AT4G27570, VAMP721, AT5G23170, MYB67, AT1G47940, AT5G38670, MLO11,
AT1G08790, AT5G61520, NIP2, PSL4, BIO1, AT2G34610, AT4G11393, CAX11, AT3G44190, AT2G15580, ATL15, AT3G24230, AT4G27130, AT1G66810, AT5G18770, GDPD4, AT1G01450, AT4G26940, AT1G60680, AT3G57720, AT1G09245, AT1G20210, AT3G44100, AT5G48020, AT3G46240,
SBE2.1, AT5G15390, AT1G68850, AT3G01961, AT5G46100, AT1G55290, AT3G16210, AT1G28281, AT3G62960, AT5G53150, AT5G16720, AT3G17570, AT2G30730, HCT, AT5G56440, AT5G06490, sks5, AT2G34185, STP12, AT3G62040, AT3G47610, AT1G06010, LOX2, AT1G64610, TIL1,
AT2G25420, ABCG26, AT5G36100, AT5G51680, AT3G16880, AT4G03380, AT3G04440, AT5G06570, AT5G53451, MIR869, STM, AT4G10080, CRLK1, AT4G18850, AT5G66580, ORP1B, PnsB5, RGTA1, GlcNAc1pUT1, AT3G09200, AT1G57765, AT5G14160, AT1G05894, AT1G22510, CLF,
AT5G52580, AT5G35120, ABCB13, AT3G11100, PNP-A, AT4G02450, AT3G24600, AT5G23840, AT5G14730, AT3G01980, WRKY43, AT2G28960, AT2G03660, AT2G20400, CKB2, SR, AtRZ-1b, AT1G10410, AT2G30350, AT3G51120, AT5G64010, MEE3, AT5G62350, BARD1, AT4G28770,
AT4G13220, KAB1, AT4G20390, AT2G28440, AT1G21740, DIR1, AT4G12210, RCI2B, AT2G21630, AARE, AT1G17430, AT1G27461, RAT5, AIP3, LACS9, GTR2, CIPK18, AT3G55070, NAC014, LDL2, AT4G13100, AT1G29850, CUL4, AT1G61150, AT5G05795,
AT4G24070, AGO7, AT1G06265, UGT78D3, AT2G24280, LysoPL2, AT2G36210, AT1G23970, AT1G69190, AT1G02540, AT2G17680, AT3G08020, AT2G29600, LpxK, AT1G67760, AT2G43261, LINC2, IPP1, AT5G57290, MKP2, AT4G40011, AT1G76960, AT1G80290, AT1G28680, AT4G00530,
AT3G48940, AT4G29090, AGL83, AT3G45840, AT5G56075, AT5G60310, SRS6, AT4G23895, AT5G16100, AT2G40116, AT4G36470, AT2G38646, AT1G72070, AT3G01810, AT2G03370, AT2G23070, AT3G19680, PSD3, AT2G04480, KCS19, AT3G51710, AT1G68810, AT1G15120, AT1G50730, AT4G22485,
AT2G19385, AT3G30390, AT2G33360, AT3G49820, AT4G35710, AT3G57620, VAMP726, AT5G42360, AT1G29790, AT5G11330, AT3G53100, AT1G52100, AT3G45070, WOX4, MPC, CCD1, AT5G43100, UBC30, AT1G76550, TOM1, AT4G19920, NIP7;1, TIFY8, KCS16, CPK18,
AT2G24681, CPK14, GH9B11, AT4G01730, AT4G33865, AT1G26300, AT3G44230, LTI30, AT3G09980, AT5G27340, ZDS, APR1, AT5G26360, AGP19, CRK37, AT4G36770, AT1G73655, AT3G07195, AT5G14520, BAG6, EXO70G2, IAA15, AT1G19830, PUB22, ABCG27,
CPK32, AT5G37790, AT3G29130, CEG, AT3G29034, AT2G13450, AT5G25750, AT3G50337, AT5G26731, AT1G07795, AT4G11950, PD1, AT1G15385, DOT1, AT4G26650, AT3G58370, TRN2, AT1G24210, C4H, AT2G37480, NF-YB11, RPS5, AT5G47530, ATL8, PMEAMT,
AT1G50691, AT3G58770, AT5G54580, AT2G28970, AT1G24320, AT2G02610, AT2G03821, AT3G55420, REP, ROP1, AT3G06760, REME1, CYT1, CASP5, AT1G52620, AT2G37070, GulLO4, AT3G07340, AT2G26750, AT3G16940, ftsh7, AT1G51650, AT4G34600, PDIL5-1, FMO,
AT3G05050, arpc2b, ALDH3F1, AT1G47980, AT1G15180, AT3G52170, AT1G18280, MIR169n, FAR4, AT4G10430, AT5G35170, AT5G23890, PAL2, AT1G48570, AT3G42390, AT3G01450, SS2, AT1G54590, AT3G09060, AT1G75760, PDF2, NAC2, AT4G19220, AT4G10510, AT1G04171,
LPLAT1, AT5G05640, NF-YC1, YUC11, TOC75-IV, AT2G47350, AT5G10750, SGS3, FRA1, AT2G17442, AT2G34590, AT5G54560, AT2G27060, AT4G05620, AT4G39760, TBL31, AT2G36350, iqd17, AT3G59080, AT1G54610, IMD3, AT3G29630, AT3G56230, AT1G29110, AT2G33705,
AT2G22750, AT2G24030, NSH3, CAT2, ACS9, NAC049, AT4G35030, PBL1, AT2G46290, AT1G48150, AT4G20420, AT1G55090, PCL1, PEX3-1, AT1G21530, AT1G32930, AT1G26660, AT5G20120, AT3G63090, DOF2.4, AT4G09810, LBO1, CYP96A9, AT1G10588, AT4G38730,
BCAT-1, AT4G12115, AT2G27285, AT1G52820, AT5G02910, bZIP6, DEG15, AT5G12970, AT3G61270, ERF71, AT4G20350, AT3G25640, AT5G66240, AT3G20555, VAM3, AT3G14330, AT1G02952, AT1G64460, AT2G24530, FATB, AT4G05018, AT5G03180, AT1G69252, AT1G26920, AT3G07010,
AT1G05980, AT5G02540, BAG3, AT1G74460, MAC3B, AT2G33710, AT4G39470, AT2G32110, AT1G74790, TOPP1, AT4G37445, AT2G15260, WLIM2a, AT1G67350, AT5G60060, AT2G46320, AT2G29290, AT1G21400, AT5G06940, CDF1, NF-YC9, AT5G12220, AT1G03820, AT5G46870, MAPR3,
AT2G01460, AT2G24330, AT5G25550, AT5G52130, AT1G23710, BGLU8, AT5G27470, LCB1, AT3G43420, AT3G48115, AT5G10020, AT5G42740, AT4G03827, ADT5, AT5G53030, PAS1, AT4G19970, AT1G78110, PER64, AT3G29033, J20, AT2G35290, ECP63, AT1G18720, AT2G12461,
AT1G12411, AT3G62380, AT1G69990, AT5G43190, SWEET13, GRF12, AT2G05755, AT4G28940, AT5G45360, AT1G76070, PES1, AT5G43930, AT2G44430, KPL, KUP9, AT1G64600, WRKY60, AT4G26375, CYP82F1, KCS10, QRT3, AT3G25480, AT2G37035, RD19, CYP77A4,
AT2G46915, AT1G22540, AT2G28200, MTPB1, CYP86A7, AT4G36440, AT5G16330, CYP714A2, IOS1, PMT6, AT4G22560, AT2G39110, TBP1, AT3G11560, AT2G28140, AT4G39630, AT3G28220, AT5G09840, AT1G73810, AT5G37690, AT2G19080, AT5G45290, AT2G22510, 4CL8, AT5G50740,
AT2G34970, GolS10, AT5G60710, AT1G23350, AT5G54000, BIA1, AT2G42060, TRY, AT4G23760, UGT89B1, AT3G24180, KIS, RID3, AT3G50840, AT3G02390, MIR835, NPR1, AT1G03545, AT3G26934, AT1G80640, AT1G60230, EEL, AT4G15700, AT2G36860, UMAMIT22,
AT5G38720, AT1G21780, AT5G51055, GRF7, RUXF, AT3G15630, AT3G54680, AL2, ABCG28, AT1G48610, BGLU45, RHA3B, AT5G63280, MEI1, AT5G57535, AT5G59050, AT4G26483, CCH, AT3G44610, AT5G19230, CLPP4, AT5G53720, AT4G35880, AT1G79640, AT5G08180,
AT5G58375, AT1G26218, TOPP4, PDF1.2c, AT5G60580, AT4G03140, AT1G07680, AT3G49840, COBL8, AT2G22420, UGE1, AT3G27630, AT3G13510, AT3G25030, EMB1923, WIT1, AT1G26160, AT5G11970, AT1G74130, MEE32, AT2G39020, AT5G48560, AT3G61755, AT1G77370, AT3G62180,
AT5G08220, AT5G49380, AT1G49800, OPR2, WRKY56, ADR1, AT2G16535, AT5G12300, ABCG12, AT1G48145, VIP2, AT3G10840, AT1G52315, G2484-1, GRP4, PBP1, AT5G41580, AT5G61610, RAN2, AT4G34800, AT4G17310, AT5G57410, ABCI12, OBF5, UGT71C3,
ORTHL, HMT3, TOP1ALPHA, AT1G11850, AT2G38152, AT5G32450, KUP5, AT5G56480, UMAMIT41, AT5G39020, AT1G16000, AT1G05290, LAP1, CORI3, CINV1, AT5G22550, AT1G15270, WRKY31, AT1G13448, AT5G51780, AT1G73900, AT3G14190, PSAT1, AT5G56410, MIR164b,
AT4G34960, AT1G30780, AT2G19350, AT3G05425, AT1G51380, MIR167d, AT3G62820, AT1G27900, AT1G50180, chx28, AT3G11810, AT2G46250, AT4G33565, bZIP43, AT2G31141, AT4G34920, AT5G67460, AT1G49520, OFP5, AT4G14746, DHAR1, ASP5, AT3G24840, SCO2, CP12-3,
AT4G15960, ATMAP65-6, PAL1, AT5G64950, GAUT11, AT4G29030, AT5G47700, AT4G31740, AT3G05620, ESP, AT1G19000, ICME-LIKE1, AT1G08040, AT5G14470, AT4G17740, AT5G62030, AT5G56260, AT4G06599, ATL5, AT5G22020, ATCSLB05, AT3G48180, GDU1, AT4G36648, AT2G01160,
RLP36, SCPL27, PKDM7D, AT2G24140, LCR12, ATRZ-1A, AT5G52330, AT4G03405, MAPKKK18, FUR1, AT2G38600, AT5G39410, PLDBETA2, AT5G11650, SHT, FLS3, AT3G23300, CYCD4;1, AT3G22600, PTR4, AT2G44770, AT4G21926, AT2G42130, UBP9, AT3G26750,
AT3G55180, AT2G29710, OFP17, AT2G36295, AT5G26620, CAD9, AT2G25010, AT3G21330, AT3G51400, AT4G32100, AT3G61389, UMAMIT36, AT2G18890, FLA1, AT5G20860, AT3G49055, AT3G11320, AT5G11020, AT3G43890, BON1, AT1G44740, RS40, AT1G19715, AT3G50682, RXF26,
CSLD3, AT3G47342, AT5G26600, AT3G14185, ZCF125, AT1G10280, XTH25, AT5G11410, AT5G28060, AT5G01160, AT1G31500, AT3G30160, AT1G29060, AT3G11800, AT3G50120, LPPbeta, AT5G19729, AT2G30362, AT1G56320, AT4G35655, AT4G19045, DFB, AT3G61723, AT4G22820, AT4G19925,
AT1G35333, AT1G52680, FMO GS-OX1, AT4G29970, CDEF1, AT5G22700, TDP1, TBL38, AT5G49040, AT1G19110, AT5G05720, AT5G53740, AT3G18460, AT4G10815, HK2, AT5G05790, AIB, AT3G42148, AT5G46080, MSL5, AT5G63710, SNOR108, AT3G52470, MAP70-4, ATB' BETA,
NAC001, AT3G06105, AT5G64816, AT1G15150, AT3G06170, AT3G28216, AT2G25980, SCRL9, AT2G06090, AT4G32760, AT5G40340, AT2G18720, AT1G01570, COR27, AT3G13228, CYP86A2, AT1G62333, AT1G24575, ABCG30, AT3G60370, OCT6, STY8, AT5G40190, ERD2B, AT1G72580,
AT4G16070, RTFL15, AT5G15200, ACLA-1, AT1G14190, STO, AT1G61060, AT3G28480, VAP27-1, DREB1A, AHP1, AT1G58070, AT5G48570, AT5G67340, EMB1135, ERF12, ARGOS, ABCB1, AT5G63350, AT5G53710, AT3G58260, RUS6, MYB33, AT3G62050, AT5G19730,
AT5G20820, OLEO1, AT2G02960, DDB1B, AT1G33710, GUS3, PSK2, LOG2, SWEET14, EMB2107, AT1G61795, AT1G74050, AT1G01073, NAC058, ATMS1, AT4G37290, GAUT14, ALDH2B7, HHP1, AT5G65533, MYB6, AT2G22880, AT5G37550, SK4, AT5G58540,
SMO2-1, AT2G21210, AT1G06560, AT1G47900, TI1, AT5G23970, AT5G11225, SGB1, FCA, AT2G24470, GHR1, AT3G28460, RRC1, AT1G11660, APG1, AT2G38580, AT3G50030, AT3G45540, AT1G19190, ATDAD1, GUT2, DRT101, CYP89A3, AT3G04780, AT5G47928,
MBD9, BPC1, HTB2, SNL4, EXP3, AT1G52140, AT3G62988, LBD20, GGP3, AT5G55980, ARI1, AT1G21440, RECQSIM, ERF13, PROPEP6, CAB2, AT1G29540, AT4G28450, ULT2, VAMP713, AAE2, MEE47, AT5G24760, NIG, TTG2,
AT5G02240, AT4G34215, HSF4, G18E, AT3G14320, AT1G11440, ACR8, AT5G23240, AT5G13130, RPA1A, ATN1, AT5G09270, AT1G69630, AT1G11520, AT1G51810, COBL1, AT4G02420, PPOX, AGL49, AT4G01355, AT1G58420, AT4G35905, AT4G01335, AT3G03940, AT1G26200,
USP, AT1G54540, SCRL18, UBC17, BGLU17, EMB1444, AT5G15520, AT5G14940, AT1G24600, KPHMT1, AT2G44250, ALDH3I1, SPX1, AT2G42990, SP1L4, AT5G16340, sks18, AT3G16710, PGSIP5, AT5G03250, PGM, AT5G24070, CH1, sks11, ZFP1,
NPL41, RHM1, EMS1, AT3G32896, MYB42, AT1G29500, ABF3, PLA2-ALPHA, OASB, AT3G11285, HDA9, AT1G07450, HYD1, AT5G60270, CEL5, AT4G08690, AT2G07363, AT5G20500, AT3G47347, AT1G01115, BBX29, AT2G14860, APG2, TBL30, LSMT-L,
AIR1, AT1G55830, AT1G12500, GPAT4, AT5G35470, AT1G58037, AT1G64680, ERD9, AT2G43340, AT3G15010, DUF4, VPS35A, AT5G55010, AVP1, TADA, AT3G03030, AT5G15790, MAF1, ATKDSA2, AT1G74820, CPC, HMT-1, WRKY45, HB52, XTH12,
AT3G60760, AT5G48835, AT3G02555, AT1G12310, AT5G38850, DHNAT1, AT1G19980, AT3G45080, AT4G24610, DEG9, AT1G29760, AT5G43180, DAD2, AT3G05640, AT3G14840, AT1G63550, MPK7, AT3G52285, CYP83A1, AT1G06270, EM1, AT3G51670, PDLP4, AT5G20580, AT2G20350,
AT1G54670, AT5G27889, AT3G10116, TLP-3, AT2G37030, AT4G17718, Tudor2, HCF101, MEE20, AT5G19440, IRX15-L, MIR858a, AT1G55050, AT5G10420, AT4G22110, AT3G13990, UGT72B3, AT5G17795, ACBP6, AT2G42860, AT1G21540, AT5G54365, SDG4, AT1G75460, PHS1,
AT3G14960, WRI1, AT5G55750, AT1G27210, AT5G56070, AGL61, AT3G15180, AT5G16250, RNR2A, AT2G01023, AT3G04300, CHX21, AT5G35960, FRA3, AT5G28150, AT5G10160, AT5G52550, AT5G47400, AT4G39320, SNF7.2, MIF3, AT3G54410, AT1G66310, AT3G44450, AT3G07470,
AT1G04140, AT1G22403, AT3G60238, PUM19, IRX12, AT1G10900, DDL, NPR4, AT4G39675, AT1G66530, MPK19, APK, CHIL, AT5G45470, AT3G50340, NRT2.3, AT3G10260, DUF9, MIR413, AT3G53190, AT1G48840, AT3G13226, HSL2, AT3G22100, AT3G61680,
AT1G17300, AT2G43760, ADL6, VEL2, AT2G23690, AT1G68960, AT4G24170, AT1G74360, AT2G22482, OZF2, PDLP7, UBQ3, AT1G08950, AT4G01575, AT2G33650, NPGR2, scpl28, AT4G40045, AT1G15280, AT1G08710, AT1G30080, AT1G75166, FaTA, AT3G55860, AT3G54250,
AT4G20230, FER3, NdhS, AT2G37680, XTH17, AT4G30470, AT3G60450, TBL7, TRM3, HSP17.6A, ALA2, APE2, AT3G26770, AT2G29210, AT2G44130, AT1G47970, AT5G05985, AT1G15290, AT1G43580, AT5G26622, AT3G45200, AT5G43211, AT5G03620, SQP1, AT1G14688,
MBR1, EMB1865, AT4G00238, ADT6, AT5G14080, AT4G32120, MEE26, TPX1, AT3G24030, ADSS, DHAR3, AT5G33370, AT3G50280, AT3G28750, AT3G13760, AT5G17070, AT2G16760, AT4G16100, PLP8, AT5G08480, ACLA-2, AT1G53540, AT1G63070, BZIP27, AT3G54085,
YAK1, AT1G06000, IQD13, RTFL8, CRK12, AT1G02550, CER4, AT1G26510, AT1G06340, AT1G10110, ROPGEF6, AT1G66220, DEL3, ATGA2OX1, ACLB-2, BMY2, AT1G19485, DUF7, DFR, AT3G19340, AT1G20290, AT5G40470, RWP1, AT2G18917, NUDT24,
RPT2, EXO70H2, AT5G53330, RPS19, AT3G44326, GSTF5, KNAT3, AT4G24810, AAP8, AT3G17130, ADT4, MIR831, AT4G28340, AAP3, AT5G38310, AT5G49050, AT1G48160, GPAT7, AT2G21430, AT2G32210, CDKD1;1, AT5G14410, AT1G75891, AT4G33080, SHS1,
AT1G05925, AT1G60400, AT2G19750, AT3G44765, AT1G26620, AT1G77855, AT5G11070, GUN1, AT1G26640, AT5G64401, AT1G16350, AT1G72590, AT1G60783, AT5G57670, AT2G38030, AT1G73920, AT1G29670, EMB2761, AT2G47670, IQD3, CPN60A, AT5G59945, SURF1, RGLG3, AT5G40510,
ACLB-1, AT5G41110, ARR3, AT1G45688, AT5G45475, AT2G29040, AT5G53730, AT1G12440, AT3G14600, AT1G35420, PRA1.G2, CER10, AT1G36675, AT5G29054, AT1G76940, CYP79B3, AT3G19120, TLP1, AT2G04220, CAD5, AT5G52552, AT5G44350, AT1G44970, AT5G56770, TBL5,
AT4G08270, AT1G67470, AT5G55210, AT1G78460, AT4G04480, AT3G60286, AT3G01960, NAC090, AT1G20280, SAL1, MIOX1, AT5G17510, AT5G39850, AN, AT3G30805, AT5G40270, AT4G09880, AT1G62240, EMB1144, SHN1, REV3, AT5G09880, AT2G26100, AT1G36942, AT1G49490,
AT5G41460, AT3G06750, AT4G11550, MIR169b, AT4G02410, AT4G35270, AT5G52080, AT1G16950, UGT84B2, JAZ10, AT2G20921, AT2G36650, EIF4G, AT2G43137, AGL14, PPC1, AT3G44810, LIP1, AT4G28180, ST4B, GGT1, NRPD1A, FBA4, EIF4E, AT5G37530,
AT3G61320, LGT9, BIR6, BCDH BETA1, AT5G59330, AT1G11900, NIT1, RGTA2, THO5, AT3G05600, PPD1, AT1G54775, ZCF37, PTR6, AT5G27967, AT4G33910, MLP165, PAP85, AT1G28820, MIR169m, CYP86A4, LUL2, AT4G32605, MYB69, AT4G02170,
GSTU3, AT3G44400, GLB1, AT1G12451, VAP27-2, AT1G18265, CYP71B8, AT5G42825, AT1G05270, AT1G70160, AT5G61300, WRKY57, ATPMEPCRD, AT2G30032, AT3G27600, AT1G13195, AT2G30720, CLE26, GRP18, SPL4, AT4G12545, AT4G13790, AT1G33430, AT5G02160, PAH1,
DER2.1, AT4G24975, MIR825, AT4G13820, CIPK23, AT2G44510, AT1G23650, SMT1, AT3G15585, AT2G31215, MYB3, SVB, AT1G65720, AT4G01740, AGL91, AT1G26515, LAC16, CSA1, AT5G07570, NUDT11, AT5G56365, AT5G41612, AT1G63140, PROPEP3, AT2G07687,
AT4G13360, AT4G32870, MYB4, AT2G29020, AT1G01890, SPL11, AT5G05320, AT4G03723, AT3G50685, AT1G75800, AT2G37200, ARF1, PDLP3, SHM7, AT5G63270, AT1G59790, AT3G46650, AT1G34580, NGA3, AT1G01350, AT5G08565, AT3G43291, AT2G24480, MOT1, AT1G24010,
SCPL13, AT5G63700, ABA4, SAM-2, AT4G36640, MAP1B, AT5G44730, AT1G57906, AT5G62865, CYP81D7, AT5G27120, AT3G55870, LAX2, WRKY12, RALFL15, AT1G28000, HCS1, AT4G30670, AT5G01570, TOPP6, CML11, AT1G69360, AT4G28460, AT2G21300, AT3G53770,
AT1G06550, SKIP3, ATRAD17, TOM40, AT1G50954, PAO4, AT4G33160, AT4G25320, MYB105, AT5G39010, URO, AT4G00695, AT1G66110, AT1G20380, AT1G06960, VPS34, AT3G51700, AT1G15140, AT2G44820, AT1G78060, AT1G29070, AT5G25840, G18F, AT1G09220, AT1G56310,
AT5G55860, ILL2, AT1G05640, SBTI1.1, AT1G72852, ISA3, AT2G36410, AT1G22470, AT1G06002, AT2G44660, CSLB01, AT4G20820, ACX3, GLN1;4, AT1G06840, CINV2, RTFL19, AT1G12470, AT5G36920, AT1G18170, AT5G19580, RABA5a, LARP1a, HPR3, AT1G21420,
MTM1, AT3G09010, XBCP3, AT1G78560, AT2G18370, AT2G02730, HSP70, AT1G51745, AT3G46630, AT3G27200, AT1G55210, AT3G17920, MIPS3, AT1G78990, AT2G24310, AT4G15242, AT2G17787, AT3G11325, AT2G29360, iqd32, TPR12, GSTF12, CLE7, AT1G58230, AT4G21065,
AT4G23910, AT5G52030, CYP705A1, CYP706A1, STR18, CPK33, MS2, AT4G24130, AT2G38550, ABCB14, AT4G38670, AT1G04770, AT1G18270, AT5G17820, AT3G10845, AT3G01310, RUS5, AT4G05632, AT2G21100, WRKY19, PRP39-2, CYP721A1, AT1G72510, AT4G20840, SESA2,
AT1G12000, AT3G45850, AT1G50140, MIR405a, TSBtype2, AGL75, AT5G07322, AT3G58580, AT1G31710, AT5G44400, AT2G37670, AT5G10980, AT2G25409, AT1G66880, RGP4, AT1G22060, AT4G08740, AT5G14150, AT2G33255, LRB1, AT3G62270, AT2G14870, AT1G71780, TT4, AT2G36500,
STIPL1, F3H, ABCB7, AT5G62210, AT3G41768, RAN4, AT1G42480, AT1G04778, AT5G48050, AT1G65870, CCR1, AT2G42030, AT3G18950, GSL8, QWRF8, AT2G34730, MYB43, AT5G27890, UBP25, AT4G22235, AT1G02110, AT5G16740, AT2G35585, AT2G42835, AT1G01880,
AT3G54570, AT5G10740, FAR1, AT4G38690, AT2G05752, HCD1, ATG12A, AT1G26590, CBL3, AT1G73066, AT5G03500, DJ1F, G6PD6, AT3G32905, AT4G10030, AGP2, AT4G05340, SCL30, AT3G11210, AT1G26916, GPAT8, MYB76, BAG7, EXO70H6, IRX3,
AT3G50350, AT5G41940, AT1G80000, AT3G51660, RHS8, AT4G13918, AT3G03773, VEP1, emb1138, AT3G48880, AT5G17160, MAT3, AT1G15260, AT4G17390, ATG8F, FKBP53, KNAT7, AT5G61570, AT5G58400, AT5G48800, SUS5, BPM4, AT1G24062, AT1G77520, AT5G54067,
AT3G18900, AT5G17410, AT1G23410, UBQ9, CYP715A1, COL2, AT3G19630, AT3G02880, AT3G23860, AT1G20370, WRKY24, AT2G35900, SESA1, AT4G01023, AT1G31490, UND, RBL7, AT2G35580, MKK10, AT2G28430, WRKY74, AT4G10603, AT3G48760, AT3G48070, AT2G21990,
AT3G48840, HY5, AT3G05280, AT5G44360, AT3G52070, ABCG23, AT4G18630, AT4G32140, AT5G03010, AT1G31510, AT1G75970, TLP18.3, AT3G04220, AT3G26430, AT3G31430, 4CL1, PDH-E1 BETA, AT1G32928, AT5G41109, AT4G33170, AT5G25170, AT3G14340, AT1G77600, HEXO3, LACS2,
AT3G42728, AT3G55060, PAP1, AT5G26960, AT5G01225, CRR2, SRD2, SRF8, AT1G20040, AT1G24350, AT1G45010, AT1G75190, AT2G34510, LUG, AT1G76600, AT5G18160, GCP4, AT4G14301, AT1G06470, AT2G14520, AT1G10100, CYP704B1, AT2G39725, AT1G26930, AT4G08555,
DEG14, AT3G04360, SAM1, AT3G24190, WAK4, AT1G11170, DRP4C, AT1G61353, WAKL6, AT3G49440, AT5G51390, AT5G40140, AT3G52550, AT4G26582, AT1G29530, AT3G41979, GEM, SEC15B, MFP2, YLS5, AT2G38995, FRS8, AT5G55320, SUT4, MIR839,
AT1G06149, AT2G30850, bZIP42, AT1G73350, GL22, AT5G17650, AT5G20290, AT3G63445, HSP93-III, LCR81, AT5G65400, AT3G61678, WRKY62, AT3G07460, AT5G53100, emb2191, HOS3-1, KCS14, BZIP17, AT5G50801, J8, XBAT34, AT3G46280, ADK1, AT2G36881,
TIC110, CBL1, AT4G13500, AT3G60340, CLE6, AT3G03700, AT3G17070, AT1G66460, AT1G73160, AT2G31730, AT1G25520, AT1G56020, CLPB4, AT5G50990, AT2G38500, CPUORF47, AT2G03380, AT4G08360, MYB84, MEE55, AT3G11780, AT1G07885, AT1G72110, AT2G41150, GH9B17,
AT2G17210, AT1G15250, AT1G45207, RPF1, CNGC18, LPR1, SAC52, AT5G51770, AT5G59055, AT3G59620, PHT1;4, NAC096, DRP5A, AT4G23610, APPR6, KU80, AT1G14170, AT3G04650, AT3G07750, AT2G34800, UGP3, GSNAP, NCRK, AT3G55170, AT1G15490,
MIR159a, BCE2, LOG5, AT2G27385, CYCP1;1, WNK2, AT4G28181, AT1G03440, CDKB2;2, CB5-E, AT1G66480, AT1G34575, RNEE/G, PMEPCRF, AT5G60330, ADH1, AT3G23460, FTSZ2-2, AT1G73620, UGT88A1, AT3G26616, AT3G06545, AT4G05040, RANGAP1, AT5G43570,
AT3G45680, LBD13, TRFL4, AT4G35980, AT1G71691, AT1G27590, AT1G15010, RAP2.6, AT1G28830, GDH1, OVA2, AT5G65620, GDU2, AMS, AT2G24683, LOS4, AT3G10350, AT5G66250, AT2G25990, FRO2, AT3G47540, CRS1, AT4G32470, ATCAD4, AT4G18690,
AT3G04500, SERAT1;1, CYP96A4, AT1G35830, ERF1-2, AT3G26760, AT5G51830, AT2G10260, RSH2, AT1G31370, AT3G62730, AT2G18721, PR1, AT1G64470, AT1G77670, ACA11, AT1G13635, AT3G59370, ATG8B, CNGC6, NPC5, AT1G27580, AT1G08610, EMB2745, FRO1,
AT1G52390, SRO1, VPS45, PUX5, CYP71B31, AT5G48420, AT5G25360, AT5G26100, AT1G72120, PnsB4, CUL2, AT1G24735, AT3G08630, SHM4, AT1G53345, KEA1, PMI1, AT4G16960, MAM1, EMB2219, EDS1, AT2G18210, AT1G07760, AT2G36280, PELPK1,
FLN2, AT5G23750, CYP81D5, AT2G34190, EMB1080, LecRK-I.9, AT3G21410, AT1G19170, AT1G75290, AT2G34186, YSL7, AT5G19210, AT1G68875, AT5G25230, PMP22, SSL1, AT1G75530, AT2G21570, AT5G53380, AT5G02830, AT2G01600, CDC20.2, AT1G18090, AT3G50123, AP19,
AT2G43720, HMGB5, AT5G35100, AT2G14846, UMAMIT8, AT4G17280, AT4G21213, AT5G58620, OFP2, AT5G43690, AT3G19360, AT5G20890, MAPKKK6, AT1G16180, OTS2, AT3G10120, PHT2;1, ERF104, NUDX26, AT4G37710, AT5G19485, AT2G47530, AT5G43530, CID6, IRX6,
AT5G10340, GA2, AT3G08790, AT5G66490, AT1G78210, AT1G18430, AT4G39235, AT1G64255, AT4G26630, AT5G47510, MTHFR1, AT4G08960, DRP4A, S6K2, ABCG2, NET1A, AT3G01230, AT5G28690, AT3G01580, AT2G01010, AT2G23370, BPC6, APX5, RABC2A, AT3G22540,
AT1G61670, AT4G15820, AT4G29690, AT4G39810, AT1G01230, AT5G47540, SWEET4, AT1G57613, AT1G75560, AT1G26500, LECRKA4.3, AT3G46658, AT5G61530, AT2G38823, AT5G40570, AT4G08967, CIPK8, AT4G31760, AT2G34200, AT1G66820, AT3G07480, AT1G58242, AT5G11140, AT4G16765, AT5G09755,
AT1G31485, UGT78D1, AT4G19570, AT1G53210, VAB2, ACD32.1, NPSN13, APX1, IAGLU, AT3G49790, RAP2.4, AT3G60710, ACT12, MES13, AT5G17073, AT3G05602, AT5G60150, AT1G68552, ABCI19, ORP1D, AT1G53340, EXPA10, AT5G08300, AT3G25160, AT2G39410,
AT4G39970, SK41, CYP77A9, AT3G08890, AT1G76330, AT1G20816, ATU2AF35A, AT5G30520, SKP1, AT5G53320, BETA-OHASE 2, AT1G22410, CNGC8, AT3G07900, ACA.l, GH9A3, AT1G62225, POP2, AT3G03150, AT5G66550, AT4G36610, AT1G69350, AT1G50020, AT5G07360, AT4G24430,
GSTU20, AT4G02200, GALS2, AT3G01325, CYP716A1, AT4G22753, AT1G03040, HTH, SCAR4, AT4G32272, AT3G03560, AT5G05100, AT1G14430, AT1G56230, TPS4, AT1G18360, AT2G23910, AT4G21640, AT3G29010, AT1G06100, MYB89, TPX2, AT3G52790, DRL1, IPK1,
AT5G34828, CB5-B, AT1G61350, AT5G57080, AT4G38080, AT1G05450, MEE22, AT1G15370, PRS3, PTR5, AT2G40990, HAG2, AT1G71970, MIR866, AT3G01430, AT3G58330, AT3G27570, AT3G10060, BCCP2, AT4G26370, BZS1, AT5G18140, AT1G80520, SPL7, AT5G47710,
AT4G26880, AT1G26490, AT1G02305, AT5G27280, AT2G30150, AT4G28350, AT4G16530, AT4G39756, YLS2, AT3G26935, AT1G55525, XRN4, AT4G31360, AT5G24610, FKBP13, AT1G78530, MIR171c, AT5G26970, AT5G02025, SPS1F, THY-1, AT1G30130, RGL1, AT1G15175, LEA7,
AT1G67700, JMJ18, AT1G37020, AT1G75370, AT5G51950, AT5G09655, AT1G12080, AT1G35180, AT2G31590, VAMP725, PMSR4, AT3G29310, KAT5, AT1G19930, PHOS32, AT2G22370, AT4G31320, AT5G61835, AT1G12460, AT2G43160, AOP3, AT5G60750, GRF3, AT5G16810, FUT6,
AHL20, GSTU4, GRX480, EMB3003, FD3, AT2G46550, AT3G19370, AT2G40008, MEE69, AT4G22217, 4CL3, CYP81D11, AT5G37350, ZKT, CYP78A10, AT5G03944, HBP5, AT1G24360, IMPA-5, AT3G09430, AT5G63480, CAM6, AT5G13720, AT3G20898, AT5G19880,
AT1G08050, KUP6, ACR6, MEE53, AT3G53294, IQD25, AT4G01330, AT2G28940, AT5G61865, AT1G62030, GSH2, AT1G28815, AT1G22890, MPK11, RLK, AT5G25080, ATX2, MCM8, AT4G29700, AT1G25510, AT4G29550, BGLU41, AT4G24110, CYP96A11, AT1G67180,
AT4G12380, ARA-2, TRM6, AT3G14560, CTF2A, NET4B, AT1G30300, AT3G06970, ATHXK4, PPCK1, CIPK2, AT1G78420, RWA4, AT5G28630, AT3G52060, KCS13, AT5G49060, AT2G26800, AT2G32487, AGO9, AT5G13900, AT4G15545, AT1G29785, TRP1, scpl25,
AT5G02615, AT1G72240, AT1G72810, GEA6, AT5G53920, UBA2A, AT2G28410, SBT1.3, AT1G63230, AT2G41475, WEB1, NF-YC4, AT4G19829, PME3, AT1G11230, AGD6, MSD1, AT4G22050, PSAT, AT1G69470, AT3G50420, AT2G48130, AT3G51930, BIL4, AT2G23400,
AT3G62220, COBL5, ATG2, CLS, AT5G47260, DMR6, NS1, AT2G32430, AT5G37040, AT5G52850, AT5G56350, AT3G66652, CTF7, AT1G68650, AT4G36945, AT1G48830, AT5G58920, AT3G61810, PRA1.A2, AT1G75570, GDH3, AT4G32750, AT1G76110, ACR7, AT2G14692,
AT1G29880, AT5G01595, AT2G38544, AT3G54270, AT2G32190, AT1G32630, ANK1, AT5G46450, AT5G55620, AT5G58530, AT2G19000, SERAT2;1, AT3G55672, KAO2, AT5G66370, AT4G36700, AT3G03160, PRK5, AT5G24170, TON1A, AT1G30750, PGDH, SULA, AT1G48598, AT5G45180,
TSB1, AT3G20390, SDG40, AT2G37690, AT5G12460, AT4G11745, CRF10, RbcX2, AT5G04860, EXPA14, AT2G43740, AT1G76065, AT4G13450, TFL1, AT2G37478, AT2G22930, APS2, CYP71B4, AT2G22942, ABCB26, LHCA1, AT4G30750, AT1G48860, AT3G05625, AT5G22070,
CYSC1, GAPC2, AT4G08345, CLE9, AT1G63870, AT1G64370, AT5G18760, AGL52, AT2G43138, AT4G22870, APL1, HISN6B, MT1C, AT1G12570, AT2G19680, AT1G11360, AT3G15300, PMR6, YSL3, AT5G45760, AT4G32475, DCP5, NF-YC8, ATG8G, AT1G18735,
AT2G45750, AT1G63100, AT3G50230, AT5G08560, AT2G24700, AT1G33420, AT1G66910, AT3G61260, BASS2, AT5G19060, AT5G01020, ABCB20, GRP20, AT2G22805, AT1G20270, ABCB28, AMT1;1, LCR29, MYB23, AT3G09990, EXO70A2, HEMD, BGLU36, AT3G23570, FLR1,
AT3G42150, UBP18, NIT4, AT2G36355, AT4G23970, AT1G47280, AOX1C, AZG1, MUB6, PAP29, AT1G70050, MIR164c, AT3G57340, AT2G47440, AT5G10525, AT4G39230, AT2G45300, AT2G38304, AT4G26380, AT1G34040, AT1G21470, AT1G13910, AT5G12040, LPA2, WOX8,
SGR9, AT1G72010, AT1G56060, AT2G41040, AT4G17680, AT5G55340, cPT5, AT5G11880, AT5G15180, NF-YA6, AT1G75180, ALMT12, AT4G03570, AT5G41675, CYSD1, PDH-E1 ALPHA, ANX2, AT1G34480, CYP81D3, mSFC1, AT1G10000, HSF3, EDA4, AT1G74055, SYP122,
AT3G26040, AT1G10150, AT5G14360, SAPX, FAD3, CLE42, AT5G03640, AT5G66120, GL2, RA-5, AT3G15770, AT2G31210, AT5G09820, AT2G40435, SK20, AT1G52490, AT4G06536, NRT2.6, DEG2, AT4G13330, AT1G49260, AT1G15002, AT5G14011, AT4G12870, ROP2,
AT5G61240, Cpn60beta3, DMS11, NSP4, AT1G76878, AT5G01720, UVR3, ABCG18, PBRP, SNRK2.7, AT4G32270, AT1G78400, AT2G40520, AT1G07460, ALDH3H1, AT5G63145, SWEET11, AT2G40450, AT4G21630, AT5G23520, AT5G07571, MYB111, AT5G02580, CJD1, AT1G80865,
RAC6, AT1G75163, KCS1, GTE3, SIR, AT4G14548, AT3G51510, CNGC7, AT1G25570, BGAL2, AT2G46850, AT1G19970, AT1G35181, AT5G10770, AT3G43750, NAC015, AT3G14380, AT1G59535, ABCG16, AT2G04400, AT5G27930, ENDO5, AT4G19645, AT1G23040, AT5G66950,
CYP96A2, PSBP-1, RAB7B, AT3G13240, SK42, AT3G57072, MTHFR2, AT5G66480, PTAC18, AT5G53592, AT4G13860, PREP2, AT2G18600, ALMT9, AT4G15140, AT1G48040, AT5G06010, AT5G53080, AGF1, PUB39, AT4G04670, LEA, GTE6, AT5G54300, AT3G61750,
AT3G03140, PKp3, DFL2, HSI2, PHB5, ASP4, AT1G47480, AT2G21120, RALFL27, MAP70-2, AT1G03920, PLP3a, RLK4, LAX3, AT5G48530, AT3G09570, AT1G74250, QKY, VSR2, AT5G11600, SETH6, SOT16, AT3G26960, AT5G24570, AT3G06040,
MYB70, AT1G73530, AT4G24840, AT1G23640, AT1G75580, PBG1, DET1, AT5G42232, IPT7, FKD1, RAD52-2, NEK5, AT4G28775, IAA29, bZIP3, AT5G41270, AT1G55928, AT1G18335, AT1G68860, AT3G22620, AT5G43745, MYB49, AT2G22530, AT5G25640, AT5G27330,
TRM14, AT4G08730, AT5G23535, cdc2cAt, TBL33, SYP61, AT3G55580, AT2G21200, AT1G77500, AT5G61660, AT5G65535, AT2G42760, AT4G33960, SYP52, AT2G36290, AT3G28260, AT5G36230, AT3G09870, AT3G23310, HSD3, GSTF9, RHC2A, AT1G61840, AT4G16550, AT5G58840,
UBC7, OFP15, AT1G20220, AT1G14950, AT5G28500, AT2G16586, AT3G55573, AT1G11330, RTFL14, LTP6, AT1G79600, ZFP8, AT3G05060, AT5G17090, GA2OX6, TSK, AT1G23680, AT2G17723, AT2G23450, AT5G37000, AT2G40802, AT5G19750, ATA1, AT5G65550, CYP81D1,
ERF1-3, CHR38, AT1G67635, AT4G10360, 5PTASE11, AT5G09910, AT5G56745, MBD7, VFB3, ATSPO11-1, MMH-1, AER, ATR2, AT1G16310, AT1G24330, AT1G80630, AT1G12320, AT4G15680, AT3G15720, ALDH5F1, PK1, AT2G34240, AT3G63450, AT3G29680, AT5G08250,
AT1G69030, AT5G07475, AT4G03410, AT1G61690, AT1G09176, AT1G29620, AT3G13590, AT1G26815, AT4G14190, CYP705A12, AT3G11000, AT5G65540, AT1G78480, AT5G47250, EMB2775, AT1G21475, AT5G27370, PSK5, AT5G14980, AT1G52855, IQD5, AT2G41170, AT5G26262, AT3G61800, AT2G05920,
G6PD5, AT1G56233, AT3G50800, AT4G26580, KCO5, CCoAOMT1, AT5G46440, AT5G44990, QWRF4, AT1G52590, ATPXG2, MLP168, AT1G33709, AT1G69570

Regulon: MYB80 binding targets
Family: MYB
Product: myb domain protein 103
GEO sample: GSM1925411
